Organism: Homo sapiens
Source: Harmonizome dataset WikiPathways Pathways 2024
Set type: pathway
Association: protein-pathway associations from curated pathways
Measurement: association by literature curation

Genes (22):
AKT1 CD80 CD86 CYP24A1 GSK3B HK3 HLA-DRA IL10 IL12A LDHA MTOR MYC PDHA1 PFKFB4 PIK3CA PRKAA2 RELA RXRA SLC2A3 TSC1 TSC2 VDR

Set: PI3K AKT mTOR vitamin D3 signaling
Link: https://www.wikipathways.org/pathways/WP4141.html
